# deNEDDylase activity (GO:0019784)

Organism: Mus musculus
Source: miEAA, GO Annotations indirect mature

microRNAs (5):
mmu-miR-3065-5p mmu-miR-335-3p mmu-miR-421-3p mmu-miR-706 mmu-miR-9-5p
